WAY-466
Homo sapiens, DSigDB

Evidence: Therapeutic Target Database

Inhibitor (7):
- HTR1A (5-hydroxytryptamine receptor 1A)
- HTR1B (5-hydroxytryptamine receptor 1B)
- HTR1D (5-hydroxytryptamine receptor 1D)
- HTR1F (5-hydroxytryptamine receptor 1F)
- HTR2C (5-hydroxytryptamine receptor 2C)
- HTR6 (5-hydroxytryptamine receptor 6)
- HTR7 (5-hydroxytryptamine receptor 7)
